LMO2 (LIM domain only 2)
Homo sapiens, RegNetwork

Targets (531):
ABCB10, ABCB7, ABCF3, ABCG5, ABL1, ACADVL, ACTR1A, ADAMTSL1, ADCY6, ADGRL4, ADIPOQ, AFDN, AIFM1, AJM1, AKR1B1, ALX3, ANGPT1, ANGPT2, AP4B1, APEH, AQP4, ASB16-AS1, ASIC4, ASTN1, ATP2B3,
ATP2C1, ATP5PD, ATP6V0E2-AS1, BAD, BCAS2, BCL11A, BCL3, BCL6, BEND3, BEX2, BMP6, C22orf31, C2CD4D-AS1, C2orf72, C3orf62, C6orf89, CA7, CABP2, CACNA1G-AS1, CAMSAP2, CAPN1, CBLIF, CCDC141, CCDC82, CCDC85B,
CCL27, CCNG2, CDC42BPA, CDH1, CDK16, CDK5RAP2, CDK6, CEBPA-DT, CENATAC, CEP95, CHD1, CHD9, CIDEB, CILP2, CIMAP1B, CIRBP, CKMT1A, CLPTM1, CLU, CNNM2, CNOT3, CNOT6L, COL12A1, COL4A3, COLEC11,
COMMD5, COX7C, COXFA4L2, CPEB4, CSDC2, CSF2, CYB5D1, CYFIP1, CYP26A1, DAZAP2, DDR1, DENND2D, DIMT1, DLG4, DLX1, DLX3, DNAJA4, DNAJC18, DNAJC9-AS1, DNER, DNMT3A, DNTTIP1, DOC2GP, DPP10-AS1, DQX1,
DUSP5, DYNLL2, EHBP1L1, EHMT2, EI24, EIF5, ELF1, ELF2, ELK1, ELMO1, ELP5, EML6, EN1, ENPEP, EPHA2, EPHA4, EPOR, ERBB3, ERG, ERP29, ESRP2, ETV2, FAM186A, FBXO11, FEV,
FGF2, FIBIN, FKBP2, FOXA2, FOXN3-AS2, FOXO4, GATA1, GATA2, GATA3, GDNF, GDPD3, GFI1, GJD2, GNL3, GPC2, GPR21, GPX4, GRID2, GYPA, H4C3, HARS1, HIC1, HID1, HNRNPA0, HOTAIR,
HOXA10, HOXA10-HOXA9, HOXA9, HOXC9, HOXD10, HSPBP1, HTR7P1, HTRA3, IGFBP7-AS1, IKZF3, IL25, IL33R, ING3, INHA, IQGAP1, IRX4, ISL1, ISYNA1, ITGA3, ITGA8, JARID2, KARS1, KAT2A, KAZN, KCNF1,
KCNJ2-AS1, KCNK3, KCTD1, KDM5A, KHDC4, KIAA1143, KMT2B, KMT2D, KPNA3, KRT19, KRT72, KRTAP10-11, KRTAP10-4, KRTAP4-11, KRTAP4-12, KRTAP5-AS1, LCAT, LCOR, LDB1, LEF1, LGI3, LGR6, LHX6, LIFR, LIMS1,
LINC-PINT, LINC00298, LINC00977, LINC01621, LMF1, LOC100126784, LOC100129175, LOC100131257, LOC100288123, LOC100507547, LOC389247, LOC401463, LOC606724, LOC728989, LONRF1, LOXHD1, LRAT, LRP2, LRP5, LRRC8D, LTA4H, LY86-AS1, LYL1, LYPLA2, MAB21L2,
MACIR, MAJIN, MAML3, MAP2K4P1, MAP4K5, MAPRE2, MAPRE3, MARK2, MATN1, MAX, MED16, MFF, MICALL2, MIR106B, MIR1197, MIR1203, MIR1205, MIR1225, MIR124-2, MIR1249, MIR127, MIR136, MIR17, MIR184, MIR18A,
MIR19A, MIR19B1, MIR20A, MIR25, MIR299, MIR3064, MIR3131, MIR3186, MIR323A, MIR324, MIR329-1, MIR329-2, MIR380, MIR3918, MIR411, MIR4280, MIR4319, MIR432, MIR4484, MIR4647, MIR4684, MIR4793, MIR5047, MIR5581, MIR661,
MIR7-1, MIR758, MIR9-1HG, MIR92A1, MIR93, MIR939, MKLN1, MOGAT2, MPPED2, MRGPRG-AS1, MRPS24, MSANTD3-TMEFF1, MTMR10, MYO18A, MYO7A, MYOZ3, MYT1, NAA38, NAV3, NDP, NDUFAF3, NEBL, NEDD4, NEFM, NEK8,
NEUROG3, NFATC1, NHERF2, NHLH1, NLGN3, NONO, NPEPPS, NPRL3, NPTX1, NPY5R, NR1H3, NR5A1, NRP2, NTRK3-AS1, NUDT21, NUFIP2, NXPH4, OBSL1, OGG1, OMP, OR2B11, OST4, OXR1, OXSR1, PABIR1,
PBLD, PCBP1-AS1, PCDH11X, PCDH11Y, PCDHGA12, PCSK4, PDE4A, PDGFA, PDSS2, PEF1, PGR, PHF3, PHOX2B, PIK3CB, PIN4P1, PIP4P1, PKIA, PLAGL2, PLCL2, PLEC, PLEKHG6, PNO1, PNPLA6, POLH, POLR1G,
POU3F4, PPA1, PPOX, PPP1R1B, PPP4R3B, PRDM1, PRELID1, PROB1, PRR34, PRRT1, PRSS56, PSMC4, PSMC6, PTCH1, PTCHD1, PVALEF, PYY2, QSER1, RAB1A, RAB31, RAB5B, RABIF, RANBP6, RBBP8, RBM47,
RBM5-AS1, RBMS2, RBP5, RCE1, RFLNB, RFX1, RILP, RIMBP3, RIMBP3B, RIMBP3C, RIPOR1, RLIM, RNA5SP244, RNF183, RNF38, RNPC3, ROBO1, RORA, RORC, RPS25, RPS6KB1, RSPO4, RTN4R, RUNX1, S100A13,
S100A5, SALL1, SBF2-AS1, SCARNA8, SEPTIN8, SETBP1, SEZ6L2, SH2B3, SH2D4B, SH3TC2, SHANK3, SHKBP1, SIX2, SLC18A2, SLC33A2, SLC35B2, SLC38A12, SLC39A4, SLC39A7, SLC43A1, SLC6A19, SLC6A2, SLC6A9, SLK, SMAD2,
SMAD3, SMAD5, SMAD6, SMAD7, SMG1P2, SMPD3, SMTNL2, SNORA2B, SNORD19, SNORD66, SNW1, SNX22, SORCS2, SOWAHB, SOX3, SP4, SP9, SPAG6, SPHK1, SRGAP3, SRR, SSNA1, SSR2, SSUH2, STARD13,
STAT1, STK3, STT3A, STXBP5-AS1, SYT4, SYT8, TAL1, TAL2, TAOK2, TBX19, TBX5-AS1, TFAP2A-AS1, TFR2, TGFB1, TGFBRAP1, TLN1, TLX1NB, TMEM170B, TMEM196, TMEM198, TMEM254-AS1, TMEM265, TMEM9, TMEM92, TMPO-AS1,
TMSB10, TNFAIP8, TNFRSF11A, TNFRSF21, TNRC18, TP53, TPH2, TRADD, TRAK1, TRIM15, TRIM33, TRPT1, TSC22D3, TSPAN2, TSPOAP1-AS1, TTBK2, TUBB3, TUBB4B, TYMP, UNC45A, UQCC5, UROD, USH1G, VASH1, VAV3-AS1,
VDR, VGF, VMO1, VPS18, VSTM2L, VWA5B2, VWA8, WBP4, WNT1, WNT8B, XKR6, XPNPEP2, YDJC, YES1, ZBTB20, ZBTB44, ZC3H7B, ZCCHC2, ZCCHC24, ZDHHC17, ZDHHC9, ZEB1, ZFP36L2, ZFPM1, ZMAT2,
ZMYND8, ZNF32-AS1, ZNF32-AS2, ZNF503, ZNF641, ZNF800
